GO term: rescue of stalled cytosolic ribosome
Species: Danio rerio
Database: Gene Ontology annotations
Description: A process of cytosolic translational elongation that takes place when a cytosolic ribosome has stalled during translation, and results in freeing the ribosome from the stalled translation complex.
Identifier: GO:0072344
Parent terms: is a cytoplasmic translational elongation; is a ribosome disassembly
Child terms with annotated genes: CAT tailing (1); protein-RNA covalent cross-linking repair (1); rescue of stalled mitochondrial ribosome (1)
Aspect: biological process
Evidence codes: IBA biological aspect of ancestor; IEA electronic annotation; ISS sequence or structural similarity

Genes annotated directly (7):
- rack1 (receptor for activated C kinase 1): involved in, IBA
- rnf25 (ring finger protein 25): involved in, ISS; IBA
- trip4 (thyroid hormone receptor interactor 4): involved in, IEA
- pelo (pelota mRNA surveillance and ribosome rescue factor): involved in, ISS; IBA
- ltn1 (listerin E3 ubiquitin protein ligase 1): involved in, IEA
- hbs1l (HBS1 like translational GTPase): involved in, IBA
- znf598 (zinc finger protein 598): involved in, IEA; ISS; IBA

Genes annotated directly: involved in, ISS (5):
rnf14 ddrgk1 ufl1 ascc3 skic8

Further genes annotated to more specific terms (2):
mtrfr nemf
